Organism: Rattus norvegicus
Source: singleCellBase
Tissue: Pineal gland

Markers, PMID 30347410 (4):
Col1a1, Dcn, Gjb2, Lum

Cell type: Vascular leptomeningeal cells, Pineal gland
Papers: Single-cell RNA sequencing of the mammalian pineal gland identifies two pinealocyte subtypes and cell type-specific daily patterns of gene expression
